ZNF613 (zinc finger protein 613)
Homo sapiens, DoRothEA, low-confidence levels D and E

Confidence scale: A (highest, curated) to E (lowest, predicted from motifs or co-expression)

Confidence E, positive mode of regulation (103):
ZKSCAN5, MKKS, ZNF354A, MTNAP1, ZNF180, NCOA5, ZNF16, ZNF329, METTL14, ZNF786, ISY1, PHAF1, KATNA1, ZNF14, ZNF416, ZNF79, LRR1, RPP14, MRFAP1L1, UBLCP1, MTERF1, ZNF398, MFAP1, CDC123, ZNF200,
OSBPL11, C10orf88, TOE1, ZC3HC1, FASTKD3, CGRRF1, ZNF350, ZNF322, ZNF480, ABRAXAS2, ZNF570, TMEM60, ZNF879, VPS33A, FAM32A, USP39, PHAX, ZNF174, ZSWIM3, ZNF585B, MED7, ZSCAN16, RAMAC, COMMD2, TRAPPC3,
BTBD10, ZNF420, ZIK1, ZC3H10, INTS12, PPP1R8, RPP38, ZNF134, ZNF563, KAT14, BUD13, ZNF3, PALB2, SCYL3, RNF25, GTF2E1, COIL, ZNF189, ZNF197, ZNF222, WDCP, ALKBH1, PUS3, JKAMP, ZNF225,
TIMMDC1, ZNF649, METTL18, POLR3F, CRNKL1, ZNF799, WDR53, OBI1, SEPHS2, ASB7, ZNF112, FIG4, TYW2, ZNF2, DDX20, AAR2, ZNF582, ARMC7, ZNF502, SLC46A3, ZNF45, ZFP82, ZSWIM1, TIGD6, ZNF181,
RBBP9, DCPH1, ZNF790
